ANKHD1-EIF4EBP3 (Homo sapiens): relations recorded in MSigDB transcription factor motif sets

ANKHD1-EIF4EBP3 has its expression controlled by ARNT; E2F1; ELK1; ESR1; MAX; MYC; MYOD1; PAX3; RB1; SP1; STAT5A; TCF3; TFDP1; ZEB1.